Organism: Homo sapiens
Source: Harmonizome dataset Pathway Commons Protein-Protein Interactions
Set type: interacting protein
Association: protein-protein associations from low-throughput or high-throughput protein-protein interaction data
Measurement: association by data aggregation

Genes (1557):
AARS1, AASS, ABAT, ABCB7, ABCC12, ABCD3, ABCE1, ABCF1, ABCF3, ABL1, ABRAXAS2, ACAA1, ACACA, ACAD9, ACADM, ACIN1, ACLY, ACO2, ACOT8, ACSL1, ACSL3, ACSL4, ACSS2, ACTA2, ACTB,
ACTBL2, ACTC1, ACTG1, ACTL6A, ACTN1, ACTN4, ACTR1A, ACTR2, ADNP, ADRM1, AFG2A, AFG3L2, AGK, AGPS, AGR2, AHCY, AHNAK, AHSA1, AIFM1, AIMP1, AKAP1, AKAP8, AKAP8L, ALB, ALDH18A1,
ALDH1B1, ALDH3A2, ALDOA, ALDOC, ALG1, ALYREF, AMBRA1, AMFR, AMPD1, ANAPC1, ANAPC2, ANAPC7, ANKRD28, ANKRD52, ANLN, ANP32A, ANP32B, ANPEP, ANXA1, ANXA11, ANXA2, ANXA7, AP1B1, AP1G1, AP3D1,
AP3S1, APEX1, APMAP, ARCN1, ARF1, ARF4, ARFGEF1, ARFGEF2, ARFIP1, ARGLU1, ARHGAP1, ARHGDIB, ARHGEF1, ARHGEF2, ARID1A, ARL1, ARL8B, ARPC4, ARRB1, ASAH1, ASNS, ASPH, ASS1, ATAD2, ATAD3A,
ATAD3B, ATG2B, ATG3, ATG4B, ATG7, ATIC, ATM, ATP1A1, ATP1B3, ATP2A2, ATP2A3, ATP2B4, ATP5F1A, ATP5F1B, ATP5F1C, ATP5MF, ATP5MK, ATP5PB, ATP5PO, ATP6V1B2, ATP6V1H, ATR, ATXN10, AUP1, AURKB,
B3GNT1, BABAM1, BABAM2, BAG2, BAG4, BAG6, BAZ1A, BAZ1B, BCAP31, BCAS2, BCLAF1, BCR, BDH1, BID, BPNT1, BRCA1, BRCC3, BRD2, BRD4, BRD7, BRD8, BSG, BTAF1, BTBD2, BUB1,
BUB1B, BUB3, BZW1, BZW2, C11orf58, C1QBP, CACYBP, CAD, CALM1, CALU, CAND1, CANX, CAPG, CAPRIN1, CAPZA1, CAPZA2, CAPZB, CARD10, CARM1, CASP3, CBFB, CBS, CCDC22, CCDC6, CCDC85C,
CCL1, CCN1, CCNB1, CCNC, CCT2, CCT3, CCT4, CCT5, CCT6A, CCT7, CCT8, CD2AP, CD9, CDC16, CDC20, CDC23, CDC27, CDC42EP1, CDC5L, CDC6, CDC73, CDIPT, CDK1, CDK19, CDK2,
CDK5, CDK5RAP3, CDK9, CDKN2A, CDKN2AIP, CEBPZ, CEP250, CEPT1, CERS1, CES2, CETN1, CETN2, CETN3, CFL1, CHD1L, CHD4, CHD8, CHEK1, CHERP, CHTF18, CIP2A, CKAP4, CKAP5, CLASP1, CLCC1,
CLIC1, CLINT1, CLK2, CLN6, CLPB, CLPP, CLPTM1, CLPX, CLTA, CLTC, CLTCL1, CNDP2, CNOT1, CNOT10, CNOT12, CNOT3, COASY, COG1, COG4, COG6, COMT, COPA, COPB1, COPB2, COPG1,
COPG2, COPS2, COPS3, COPS4, COPS5, COPS6, COPS7A, COPS7B, COPS8, COPZ1, CORO1C, COXFA4, CPAP, CPSF1, CPSF2, CPSF3, CPSF4, CPSF7, CPT1A, CRKL, CS, CSE1L, CSTA, CSTF1, CSTF3,
CTNNA1, CTNND1, CTPS1, CTSD, CTTN, CUL1, CUL2, CUL3, CUL4A, CUL5, CUL9, CWC15, CYB5R3, CYFIP1, CYP51A1, DAGLB, DAP3, DARS1, DAZAP1, DCAF4, DCPH1, DCTN2, DDB1, DDOST, DDX1,
DDX17, DDX19A, DDX19B, DDX20, DDX27, DDX39A, DDX39B, DDX3X, DDX41, DDX42, DDX47, DDX5, DDX52, DDX6, DEPDC7, DGAT2L7P, DHCR7, DHRS7, DHRS7B, DHX15, DHX29, DHX9, DIAPH1, DICER1, DIDO1,
DIMT1, DKC1, DLAT, DMAP1, DNAAF5, DNAJA1, DNAJA2, DNAJA3, DNAJA4, DNAJB1, DNAJB11, DNAJB12, DNAJB2, DNAJB6, DNAJC10, DNAJC7, DNM1L, DNM2, DNMT1, DNTTIP2, DOCK5, DOCK7, DOCK8, DOK1, DPM1,
DRG1, DSG1, DSP, DSTN, DTD1, DTYMK, DUT, DVL1, DVL3, DYNC1H1, DYNC1I2, DYNC1LI1, DYNC1LI2, DYNC2H1, EBNA1BP2, ECPAS, ECT2, EDC4, EEF1A1, EEF1A2, EEF1AKMT3, EEF1B2, EEF1D, EEF1G, EEF2,
EFHD2, EFTUD2, EGFR, EHD1, EHD4, EHMT1, EIF2B4, EIF2D, EIF2S3, EIF3B, EIF3E, EIF3G, EIF3H, EIF3I, EIF4A1, EIF4A2, EIF4A3, EIF4B, EIF4ENIF1, EIF4G2, EIF4G3, EIF5B, ELAVL1, ELF2, ELMO1,
ELOB, ELOC, ELP1, EMD, EME1, ENAH, ENO1, EP400, EPB41L2, EPB41L3, EPHX1, EPPK1, EPRS1, EPS8L2, ERAL1, ERCC1, ERCC3, ERCC4, ERCC6L, ERLIN2, ERP44, ESYT1, ESYT2, ETF1, ETFA,
ETV5, ETV6, EWSR1, EXOC2, EXOC4, EXOC5, EXOC7, EXOSC10, EZR, F7, FAF1, FAF2, FAM91A1, FANCD2, FANCI, FAP, FAR1, FASN, FBL, FBXO38, FBXO6, FBXW7, FBXW8, FDFT1, FEN1,
FERMT1, FERMT2, FHOD1, FIG4, FIP1L1, FIS1, FKBP10, FKBP1A, FKBP5, FKBP8, FLG, FLG2, FLNA, FLNB, FLNC, FNTB, FOXK1, FOXK2, FUBP1, FUS, FYCO1, G6PD, GABARAP, GANAB, GAPDH,
GARS1, GATAD2A, GCDH, GCFC2, GCN1, GDI1, GDPD1, GEMIN2, GEMIN4, GEMIN6, GET3, GET4, GFAP, GGH, GLMN, GLO1, GLUD1, GMPS, GNAS, GNB2, GNB3, GNE, GNPAT, GOLGA2, GOLGB1,
GOT1, GPA33, GPAT4, GPI, GPN1, GPS2, GSDME, GSN, GSTP1, GTF2I, GTF3C1, GTF3C2, GTF3C3, GTF3C4, GTF3C5, GTF3C6, GTPBP1, GULP1, H1-10, H1-2, H2BC13, H2BC26, H3C2, HACD3, HACL2,
HADHA, HADHB, HASPIN, HAUS7, HAX1, HBS1L, HDAC1, HDAC11, HDAC2, HDAC3, HDHD5, HDLBP, HEATR1, HEBP2, HECTD1, HELLS, HERC2, HHIP, HIC2, HIGD1A, HIP1R, HIRA, HJURP, HLA-C, HLTF,
HM13, HMGB1, HNRNPA0, HNRNPA1, HNRNPA2B1, HNRNPA3, HNRNPAB, HNRNPC, HNRNPCL1, HNRNPD, HNRNPDL, HNRNPF, HNRNPH1, HNRNPH2, HNRNPH3, HNRNPK, HNRNPL, HNRNPM, HNRNPR, HNRNPU, HNRNPUL1, HSD17B10, HSD17B12, HSP90AA1, HSP90AB1,
HSP90AB2P, HSP90B1, HSPA12A, HSPA1B, HSPA1L, HSPA4, HSPA4L, HSPA5, HSPA6, HSPA7, HSPA8, HSPA9, HSPB1, HSPBP1, HSPD1, HSPE1, HSPH1, HYOU1, IARS1, IDH1, IDH2, IDH3A, IDH3B, IDH3G, IFIH1,
IGF2BP1, IGF2BP2, IGF2BP3, IGF2R, IK, IKZF1, ILF2, ILF3, IMMT, IMPDH2, INPP4B, INTS1, INTS3, INTS6, INTS8, IPO13, IPO4, IPO5, IPO7, IPO8, IPO9, IQGAP1, IQGAP2, IQGAP3, IQSEC1,
IRAK1, IRS4, ITPK1, JUP, KANSL1, KCNH2, KDELR2, KDM1A, KDM4A, KHDRBS1, KIF11, KIF21A, KIF2C, KIF3A, KIF4A, KIF5B, KLC4, KLHDC2, KLHL12, KNL1, KNTC1, KPNA2, KPNA4, KPNB1, KRR1,
KRT1, KRT10, KRT13, KRT14, KRT16, KRT18, KRT19, KRT2, KRT24, KRT3, KRT4, KRT5, KRT71, KRT75, KRT76, KRT77, KRT78, KRT8, KRT84, KRT9, KYAT3, KYNU, LAGE3, LAP3, LAPTM5,
LARP7, LARS1, LAS1L, LASP1, LDHA, LENG9, LETM1, LGALS3BP, LGALS4, LIMCH1, LIMS1, LMAN2, LMBR1, LMNA, LMO7, LONP1, LPCAT1, LRPPRC, LRRC1, LRRC40, LRRC47, LRRC59, LRWD1, LSM4, LTN1,
LUC7L, LUC7L2, LYPLAL1, LZTR1, MACF1, MAD1L1, MAD2L1, MAGED1, MAGED2, MAGEE2, MAIP1, MAP1A, MAP1B, MAP1LC3B, MAP1S, MAP2K4, MAP2K7, MAP7, MAPK3, MAPK8, MAPKAP1, MARK2, MARS1, MAT2A, MATR3,
MAX, MBD3, MCCC2, MCL1, MCM3, MCM4, MCM5, MCM6, MCM7, MCMBP, MDH2, MDN1, MED12, MED12L, MED13, MED13L, MED14, MED15, MED16, MED17, MED20, MED23, MED24, MED25, MED26,
MED27, MED29, MED4, MED8, MED9, MELK, MFN2, MGME1, MICOS13, MIF, MINPP1, MLF2, MMP2, MMS19, MOGS, MOK, MON2, MPP2, MRAS, MRE11, MROH1, MRPS22, MRPS34, MSH2, MSH3,
MSH6, MSN, MTA1, MTA2, MTA3, MTDH, MTHFD1, MTHFD1L, MTHFD2, MTREX, MTX1, MUS81, MUTYH, MVB12A, MVP, MX1, MYBBP1A, MYC, MYCBP2, MYH10, MYH11, MYH14, MYH9, MYL12B, MYL6,
MYL6B, MYO15B, MYO1B, MYO1C, MYO1E, MYO1F, MYO5C, MYO6, MYO9A, MYO9B, NACA, NACC1, NADSYN1, NAP1L1, NAT10, NBN, NCAPD2, NCAPH, NCKAP1, NCLN, NCOR1, NDC80, NDUFA10, NDUFA5, NDUFA8,
NDUFS1, NDUFS2, NDUFS3, NEDD4, NEK9, NELFB, NF1, NFKB1, NFKB2, NHERF1, NIBAN2, NIF3L1, NIPBL, NIPSNAP1, NLRX1, NME1, NME2, NOMO1, NONO, NOP2, NOP56, NOP58, NOS2, NPEPPS, NPLOC4,
NPM1, NR1D1, NRG1, NSDHL, NSF, NSFL1C, NSUN5, NTPCR, NUCLEOLIN, NUDC, NUDT1, NUDT21, NUF2, NUMA1, NUP107, NUP133, NUP153, NUP155, NUP205, NUP210, NUP85, NUP88, NUP93, NUP98, OAT,
OBI1, OLA1, OPA1, ORC2, ORC3, OSBP, OSBPL8, OSGEP, OTUB1, OXSR1, P4HA1, P4HB, PAAF1, PABPC1, PAGR1, PAICS, PAK4, PARP1, PARVA, PARVB, PAXBP1, PCBP1, PCBP2, PCK2, PCMT1,
PCNA, PCNT, PDCD11, PDCD2, PDCD6, PDE12, PDHB, PDIA3, PDIA4, PDIA6, PDLIM7, PDXK, PEF1, PELO, PES1, PFKFB2, PFKL, PFKM, PFKP, PFN1, PGAM5, PGK1, PGM2, PGRMC1, PGRMC2,
PHB1, PHB2, PHGDH, PHIP, PI4KA, PIAS2, PICALM, PIKFYVE, PIP4K2C, PJA2, PKLR, PKM, PKN2, PKP2, PLA2G4A, PLCB3, PLCD3, PLEC, PLEK2, PLIN3, PLK1, PLOD3, PLRG1, PLS1, PMAIP1,
PML, PNN, POLA1, POLB, POLD1, POLDIP2, POLE, POLR1C, POLR2A, POLR2B, POLR2H, POLR3D, POLR3E, PPAN, PPFIA1, PPHLN1, PPIA, PPIB, PPIL4, PPM1D, PPM1G, PPP1CA, PPP1CC, PPP2CA, PPP2R1A,
PPP2R2D, PPP2R5C, PPP2R5E, PPP5C, PPP6C, PPP6R1, PPP6R2, PPP6R3, PPT1, PRCC, PRDX1, PRDX2, PRDX3, PRDX6, PRKACA, PRKAR1A, PRKAR2A, PRKCA, PRKCI, PRKDC, PRP4K, PRPF19, PRPF3, PRPF6, PRPF8,
PRPS2, PRXL2A, PSMA1, PSMA2, PSMA3, PSMA4, PSMA5, PSMA6, PSMA7, PSMB1, PSMB2, PSMB3, PSMB4, PSMB5, PSMC1, PSMC2, PSMC3, PSMC4, PSMC5, PSMC6, PSMD1, PSMD10, PSMD11, PSMD12, PSMD13,
PSMD14, PSMD2, PSMD3, PSMD4, PSMD5, PSMD6, PSMD7, PSME3, PSME4, PSTPIP2, PTBP1, PTBP2, PTBP3, PTER, PTGES2, PTOV1, PTPN1, PTPN14, PUM1, PUS1, PYCR2, PYGB, RAB10, RAB11A, RAB11B,
RAB14, RAB1A, RAB1B, RAB2A, RAB4A, RAB5B, RAB5C, RAB6A, RAB7A, RAB8A, RABEP2, RAC1, RAC2, RACGAP1, RACK1, RAD18, RAD23A, RAD23B, RAD50, RAE1, RAF1, RAI14, RALY, RAN, RANBP2,
RANGAP1, RAP2C, RARS1, RASSF1, RASSF5, RAVER1, RB1, RBBP4, RBBP5, RBBP6, RBBP7, RBM12B-AS1, RBM14, RBM17, RBM22, RBM28, RBM34, RBM39, RBM4, RBM45, RBM7, RBMX, RBMXL2, RCBTB1, RCC2,
RCN1, RCN2, RCOR1, RCOR2, RDH11, RDH13, RFC2, RFC3, RFC4, RFC5, RFX1, RFX5, RHBDD2, RIF1, RNF11, RNF126, RNF130, RNF17, RNF20, RNF32-DT, RNF7, RNGTT, RNH1, ROCK2, RPL11,
RPL12, RPL13, RPL14, RPL18, RPL21, RPL22, RPL23, RPL23A, RPL24, RPL29, RPL3, RPL31, RPL38, RPL4, RPL5, RPL6, RPL7, RPL8, RPLP0, RPLP1, RPLP2, RPN1, RPN2, RPP30, RPS10,
RPS11, RPS13, RPS14, RPS16, RPS19, RPS2, RPS20, RPS24, RPS25, RPS27, RPS3, RPS4X, RPS6KA4, RPS6KB2, RPS7, RPS8, RPTN, RRP12, RSU1, RTCB, RTN4, RUNX1, RUVBL1, RUVBL2, RXRB,
S100A11, S100A8, SACM1L, SAFB, SAFB2, SAMHD1, SARS1, SART1, SCAF8, SCAMP3, SCCPDH, SCFD1, SCML2, SCO2, SCP2, SCRIB, SCYL2, SDF2L1, SDF4, SDHA, SEC16A, SEC22B, SEC23A, SEC24C, SEC61A1,
SEC61B, SEH1L, SEM1, SENP3, SEPTIN2, SEPTIN7, SEPTIN9, SERBP1, SERPINB1, SERPINB6, SET, SETD2, SETX, SF3A1, SF3A2, SF3A3, SF3B1, SF3B2, SF3B3, SFI1, SFPQ, SGTA, SHC1, SHCBP1, SHMT1,
SHMT2, SHOC2, SHPRH, SHROOM3, SIN3A, SIRT7, SKP1, SLC16A1, SLC1A5, SLC25A1, SLC25A10, SLC25A11, SLC25A12, SLC25A13, SLC25A19, SLC25A21, SLC25A22, SLC25A3, SLC25A33, SLC25A4, SLC25A42, SLC25A5, SLC25A6, SLC2A1, SLC39A7,
SLC3A2, SLC7A5, SLIRP, SLIT2, SLX1B, SLX4, SLX4IP, SMAD2, SMAD9, SMARCA5, SMARCAD1, SMARCB1, SMARCC1, SMARCC2, SMARCD1, SMARCE1, SMC1A, SMC2, SMC3, SMC4, SMCHD1, SMG1, SMN2, SNAPC4, SNRNP200,
SNRNP40, SNRNP70, SNRPA, SNRPA1, SNRPB, SNRPC, SNRPD1, SNRPD3, SNRPE, SNRPF, SNW1, SNX12, SNX2, SON, SPAG5, SPAG9, SPEN, SPRTN, SPTAN1, SPTBN1, SPTLC1, SPTLC2, SQOR, SQSTM1, SREK1,
SRP14, SRP54, SRP68, SRP72, SRPRB, SRRM1, SRRM2, SRSF1, SRSF4, SRSF7, SSB, SSBP1, SSR1, SSR3, SSR4, SSUH2, ST13P4, STAB1, STAG1, STAG2, STARD10, STAT1, STAT2, STAT3, STIP1,
STK24, STK3, STK4, STRAP, STRN3, STT3A, STT3B, STUB1, SUCLA2, SUCLG1, SUGT1, SUMO1, SUPT16H, SVIP, SYMPK, SYNCRIP, SYNE1, SYNE2, TAF15, TAF5L, TAGLN2, TALDO1, TANC2, TARDBP, TARS2,
TBC1D15, TBCD, TBL1X, TBL1XR1, TCP1, TECR, TFCP2, TFG, TFIP11, TFRC, TGM3, THAP1, THOC2, THRAP3, TIA1, TIAL1, TIMM13, TIMM17B, TIMM23, TIMM44, TIMM50, TIMMDC1, TKFC, TKT, TLN1,
TLN2, TM9SF4, TMED10, TMED9, TMEM160, TMEM161A, TMEM33, TMOD3, TMPO, TMX1, TNFAIP2, TNPO1, TNPO2, TNPO3, TNRC6B, TOMM22, TOMM70, TOP1, TOP2A, TOR1AIP1, TP53, TP53I3, TPI1, TPM1, TPM3,
TPR, TPT1, TPX2, TRA2A, TRAFD1, TRAP1, TRIM21, TRIM25, TRIM28, TRIP12, TRIP13, TRMT1L, TRRAP, TRUB1, TSG101, TTC27, TTC39B, TTF2, TTI1, TTN, TUBA1A, TUBA1B, TUBA1C, TUBA3C, TUBA4A,
TUBB, TUBB1, TUBB2A, TUBB2B, TUBB3, TUBB4A, TUBB4B, TUBB6, TUBG1, TUBGCP2, TUBGCP3, TUBGCP4, TUFM, TWF1, TXN, TXNDC9, U2AF1, U2AF2, U2SURP, UBA1, UBA5, UBA52, UBC, UBE2D1, UBE2D2,
UBE2D3, UBE2E3, UBE2G1, UBE2L3, UBE2M, UBE2N, UBE2O, UBE2S, UBE3A, UBE3C, UBE4B, UBL4A, UBN1, UBQLN1, UBR1, UBR2, UBR4, UBR5, UBXN1, UBXN2A, UBXN2B, UCHL5, UFD1, UGDH, UMPS,
UNC45A, UPF1, UPF2, UQCRC2, USO1, USP10, USP14, USP19, USP24, USP39, USP4, USP44, USP49, USP50, USP7, USP9X, USP9Y, UTP14A, UTP18, UTP4, UTP6, VAC14, VAT1, VCL, VCP,
VCPIP1, VDAC1, VIM, VPS33A, VPS33B, VPS35, VPS36, VPS45, VPS51, VSNL1, WDR1, WDR11, WDR18, WDR20, WDR33, WDR36, WDR48, WDR6, WDR74, WDR77, WRNIP1, XAB2, XPNPEP3, XPO1, XPO5,
XPO7, XPOT, XRCC5, XRCC6, XRN1, XRN2, YAE1, YARS2, YBX1, YBX2, YBX3, YEATS4, YLPM1, YME1L1, YWHAB, YWHAE, YWHAG, YWHAQ, YWHAZ, ZBTB7C, ZC3HC1, ZCCHC8, ZFR, ZMYM2, ZNF121,
ZNF207, ZNF281, ZNF30, ZNF326, ZNF638, ZNFX1, ZW10

Set: HUWE1
HECT, UBA and WWE domain containing 1, E3 ubiquitin protein ligase. This gene encodes a protein containing a C-terminal HECT (E6AP type E3 ubiquitin protein ligase) domain that functions as an E3 ubiquitin ligase. The encoded protein is required for the ubiquitination and subsequent degradation of the anti-apoptotic protein Mcl1 (myeloid cell leukemia sequence 1 (BCL2-related)). This protein also ubiquitinates the p53 tumor suppressor, core histones, and DNA polymerase beta. Mutations in this gene are associated with Turner type X-linked syndromic mental retardation. [provided by RefSeq, Aug 2013] (NCBI Entrez Gene Database, 10075)
Link: http://www.ncbi.nlm.nih.gov/gene/10075
